hypochromic microcytic anemia
Mus musculus, Mouse Genome Informatics, Mammalian Phenotype annotations of single-gene genotypes

hemoglobin deficiency resulting from a reduction in the concentration of hemoglobin in red cells, where the erythrocyte corpuscular volume is smaller than normal

Identifier: MP:0008388
Synonyms: hypochromic microcytic anaemia; microcytic hypochromic anaemia; microcytic hypochromic anemia
Parent terms: is a microcytic anemia; is a hypochromic anemia

Genes whose perturbation gives this phenotype (17):
- Atp4a (ATPase, H+/K+ exchanging, gastric, alpha polypeptide): Atp4a<m1Btlr>/Atp4a<tm1Ges> PMID:21976678
- Cpox (coproporphyrinogen oxidase): Cpox<Rbc16>/Cpox<+> PMID:28600349
- f: f/f PMID:7690622
- Fech (ferrochelatase): Fech<m1Pas>/Fech<tm1.1(FECH*)Emi> PMID:28093505
- Hba (hemoglobin alpha chain complex): Hba<b2(th)>/Hba<+> PMID:879556; Hba<b3(th)>/Hba<+> PMID:879556
- Hbb-b1 (hemoglobin, beta adult major chain): Hbb-b1<MommeD7>/Hbb-b1<+> PMID:23040355; Hbb-b1<Rbc13>/Hbb-b1<+> PMID:23040355
- hem6: hem6/hem6 PMID:18780836
- Kcne2 (potassium voltage-gated channel, Isk-related subfamily, gene 2): Kcne2<tm1a(EUCOMM)Wtsi>/Kcne2<tm1a(EUCOMM)Wtsi> PMID:25127743
- Nckap1l (NCK associated protein 1 like): Nckap1l<m1Iri>/Nckap1l<m1Iri> PMID:19015308
- Picalm (phosphatidylinositol binding clathrin assembly protein): Picalm<tm1Towa>/Picalm<tm1Towa> PMID:22363754
- Slc11a2 (solute carrier family 11 (proton-coupled divalent metal ion transporters), member 2): Slc11a2<mk>/Slc11a2<mk> PMID:5427253
- Slc40a1 (solute carrier family 40 (iron-regulated transporter), member 1): Slc40a1<Pcm>/Slc40a1<Pcm> PMID:15084469
- Spta1 (spectrin alpha, erythrocytic 1): Spta1<sph-ha>/Spta1<sph-ha>
- Steap3 (STEAP family member 3): Steap3<fred>/Steap3<fred> PMID:18955558
- Tent5c (terminal nucleotidyltransferase 5C): Tent5c<em1Adki>/Tent5c<em1Adki> PMID:28931820
- Tfrc (transferrin receptor): Tfrc<tm2Nca>/Tfrc<tm2Nca> PMID:18316026
- Uros (uroporphyrinogen III synthase): Uros<tm1Cged>/Uros<tm1Cged> PMID:16314073
